mmu-miR-669d-5p
Mus musculus, DIANA-TarBase v9

Targets supported by HITS-CLIP (263):
Zswim8, Tmem70, Akap11, Mcl1, Ptpn3, Prkch, Ube3c, Parp2, 2700049A03Rik, Efr3a, Gnpda2, Anp32e, Sdf2, Ugcg, Kcmf1, Gpbp1l1, Tent4a, Nckap1, Lclat1, Spred1, Pitpnb, Mob1a, Zfp609, Eif3d, Arhgef7,
Slc4a7, Pdk1, Hcfc2, Xiap, Cstf2, Pcgf5, Traf2, Tubgcp3, Trnt1, Rapgef1, Copb2, Ccnl2, Mgat4a, Malt1, Znrf2, Ubp1, Vps13b, Eef1akmt2, Hook1, Fry, Otud7b, Pum2, N4bp2l2, Naa25, Gramd2b,
Msi2, Trip12, Map2k4, Shprh, Tmpo, Atp2a2, Cnp, Ell2, Cops2, Srrm2, Zfp953, Tmsb4x, Dyrk1a, Rnf220, Tut4, Iqgap1, Fam91a1, Kdm2a, Cul4a, Psip1, Pabpc1, Dctn5, Psmb1, Rev3l, Med1,
Tasor, Eif2a, Rspry1, Rlim, Tmem168, Ddx1, Phip, Ckap5, Bmp2k, Zfp36l1, Akap9, Ssrp1, Cse1l, Glcci1, Sh2d1a, Nr3c1, Wrnip1, Atf2, Sptan1, Sik3, Bptf, Rreb1, Dcaf1, Stt3b, Bclaf1,
Trib2, Lpgat1, Rb1, Trp53inp1, B3gnt2, Sucla2, Tram1, U2surp, Trpm7, Gtf2a1, Zfp644, Slc6a6, C2cd5, Utrn, Lsm14a, Dgka, Mfhas1, Jmjd8, Dpp8, Tpr, Smad7, Nmt2, Acly, Skp2, Tes,
Ptpn1, Ddb1, Msantd7, Mob3a, Zfp512b, Hipk1, Oga, Tet3, Eral1, Cpeb2, Rrm2, Usp44, Ankrd11, Klf6, Sgms1, Pip5k1a, Cul5, Rab14, Lmbrd1, Trappc13, Tox4, Api5, Trmt1l, Hnrnpk, Kdsr,
Rnf20, Ero1a, Ate1, Zhx2, Mrpl13, Plod2, Lin54, Scaf4, Ncbp3, Osbpl8, Lonrf1, Zfp800, Akap13, Rars1, Rab5a, Slc39a9, Fbxo8, Smad4, Bcl11b, Tnrc6a, Nipbl, Smc4, Stc1, Mtmr3, Etf1,
Mex3b, Emg1, Matr3, Tox, Zbtb11, Ppp2ca, Bicdl1, Gapvd1, Cops5, Hif1a, Cbl, Sptbn1, Hycc1, Zfp738, Map4k3, Zbtb41, Bpnt2, Ccnt2, Gpld1, Pja2, Rpl8, Rbm27, Cdk8, Suco, Cd5,
Ptpn2, Mgst2, Egr1, Atr, Fem1c, Rras2, Mbnl1, Tasp1, Msn, Zfp729b, Calcrl, Fndc3a, Nfxl1, Eea1, Fubp1, Ctnnb1, Pmpcb, Dync1li1, Tnks2, Zfp58, Fbxo11, Abcf2, Tubb4b, Coro1b, Ccnq,
Cog4, Nufip2, Zap70, Zfp703, Tardbp, Fam133b, Atg3, Dcp2, Dnaja2, Cep131, Prkag2, D630045J12Rik, Hic1, Sbno1, Pik3ca, Lin9, Arpc3, Adnp, Cdk5r1, Homer1, Smg7, Dctn4, Lpp, Klf2, Vps54,
Ube2a, Herc4, Hipk2, Zbtb34, Ctdspl2, Ago2, Sla, Cdc14a, Mrpl52, BC005537, Arpp19, Snx13, Ubtd1
